GO term: negative regulation of circadian rhythm
Species: Gallus gallus
Database: Gene Ontology annotations
Description: Any process that stops, prevents, or reduces the frequency, rate or extent of a circadian rhythm behavior.
Identifier: GO:0042754
Synonyms: down regulation of circadian rhythm; down-regulation of circadian rhythm; downregulation of circadian rhythm
Parent terms: is a regulation of circadian rhythm; is a negative regulation of biological process
Regulates: negatively regulates circadian rhythm
Child terms with annotated genes: negative regulation of circadian sleep/wake cycle, sleep (1)
Aspect: biological process
Evidence codes: IEA electronic annotation; ISS sequence or structural similarity

Genes annotated directly (4):
- SIN3A (SIN3 transcription regulator family member A): involved in, IEA
- CIPC (CLOCK interacting pacemaker): involved in, IEA
- CRY2 (cryptochrome circadian regulator 2): involved in, IEA; ISS
- SFPQ (splicing factor proline and glutamine rich): involved in, IEA

Further genes annotated to more specific terms (1):
GHRL
